meiotic spindle pole
Macaca mulatta, Gene Ontology annotations

Either of the ends of a meiotic spindle, a spindle that forms as part of meiosis, where spindle microtubules are organized; usually contains a microtubule organizing center and accessory molecules, spindle microtubules and astral microtubules.

Identifier: GO:0090619
Parent terms: is a spindle pole; part of meiotic spindle
Aspect: cellular component
Evidence codes: IBA biological aspect of ancestor; IEA electronic annotation

Genes annotated directly (2):
- KASH5 (KASH domain containing 5): is active in, IBA | located in, IEA
- CNTRL (centriolin): located in, IEA
